# regulation of cardiac muscle cell membrane potential (GO:0086036)

Organism: Homo sapiens
Source: miEAA, GO Annotations indirect mature

microRNAs (160):
hsa-miR-5582-3p, hsa-miR-5706, hsa-miR-4725-3p, hsa-miR-3178, hsa-miR-8072, hsa-miR-3911, hsa-miR-30e-5p, hsa-miR-335-3p, hsa-miR-513c-3p, hsa-miR-1305, hsa-miR-1299, hsa-miR-7-5p, hsa-miR-3180-3p, hsa-miR-548az-3p, hsa-let-7f-5p, hsa-miR-6832-5p, hsa-miR-1976, hsa-miR-7110-3p, hsa-miR-675-3p, hsa-miR-7845-5p, hsa-miR-3606-3p, hsa-miR-106b-5p, hsa-miR-5196-5p, hsa-miR-654-5p, hsa-miR-6884-3p,
hsa-miR-4761-5p, hsa-miR-513a-3p, hsa-miR-7703, hsa-miR-362-3p, hsa-miR-627-3p, hsa-miR-32-5p, hsa-miR-575, hsa-miR-3202, hsa-miR-15b-5p, hsa-miR-186-5p, hsa-miR-4795-5p, hsa-miR-25-5p, hsa-miR-30d-5p, hsa-miR-6886-3p, hsa-miR-6780b-5p, hsa-miR-4733-3p, hsa-miR-4697-5p, hsa-miR-586, hsa-miR-197-3p, hsa-miR-4322, hsa-miR-4265, hsa-miR-4467, hsa-miR-3665, hsa-miR-195-5p, hsa-miR-4488,
hsa-miR-8485, hsa-miR-573, hsa-miR-142-3p, hsa-miR-3668, hsa-miR-568, hsa-miR-6880-5p, hsa-miR-561-5p, hsa-miR-3616-5p, hsa-miR-185-5p, hsa-miR-30a-5p, hsa-miR-3672, hsa-miR-5584-3p, hsa-miR-6786-5p, hsa-miR-4533, hsa-miR-6816-5p, hsa-miR-548f-3p, hsa-miR-548a-3p, hsa-miR-8060, hsa-miR-6845-3p, hsa-miR-1226-3p, hsa-miR-548ar-3p, hsa-miR-216b-3p, hsa-miR-370-3p, hsa-miR-16-5p, hsa-miR-221-3p,
hsa-miR-223-5p, hsa-miR-574-5p, hsa-miR-147a, hsa-miR-4635, hsa-miR-92b-3p, hsa-miR-4522, hsa-miR-484, hsa-miR-3941, hsa-miR-7156-3p, hsa-miR-3157-3p, hsa-miR-651-3p, hsa-miR-15a-5p, hsa-miR-4747-5p, hsa-miR-4782-5p, hsa-miR-516b-5p, hsa-miR-671-5p, hsa-miR-331-3p, hsa-miR-4639-3p, hsa-miR-3659, hsa-miR-7843-3p, hsa-miR-6516-3p, hsa-miR-4786-3p, hsa-miR-6819-3p, hsa-miR-501-3p, hsa-miR-2110,
hsa-miR-1184, hsa-miR-3960, hsa-let-7a-5p, hsa-miR-5586-3p, hsa-miR-30c-5p, hsa-miR-26b-5p, hsa-miR-25-3p, hsa-let-7c-5p, hsa-miR-4495, hsa-miR-6805-5p, hsa-miR-4781-5p, hsa-miR-335-5p, hsa-miR-6867-5p, hsa-miR-6844, hsa-miR-6893-3p, hsa-miR-4433b-3p, hsa-miR-644a, hsa-miR-944, hsa-miR-658, hsa-miR-148b-3p, hsa-miR-4732-5p, hsa-miR-31-5p, hsa-miR-938, hsa-miR-4296, hsa-miR-139-3p,
hsa-miR-4524a-3p, hsa-let-7b-5p, hsa-miR-329-3p, hsa-miR-3133, hsa-miR-6853-5p, hsa-miR-6877-3p, hsa-miR-30b-5p, hsa-miR-874-3p, hsa-miR-511-3p, hsa-miR-3185, hsa-miR-6864-3p, hsa-miR-1237-5p, hsa-miR-19a-3p, hsa-miR-3196, hsa-miR-3974, hsa-miR-92a-3p, hsa-miR-100-5p, hsa-miR-7109-3p, hsa-miR-548e-3p, hsa-miR-4676-5p, hsa-miR-6865-3p, hsa-miR-19b-3p, hsa-miR-498-5p, hsa-miR-122-5p, hsa-miR-4277,
hsa-miR-6783-5p, hsa-miR-3171, hsa-miR-491-3p, hsa-miR-541-3p, hsa-miR-3179, hsa-miR-3664-5p, hsa-miR-4789-3p, hsa-miR-4271, hsa-miR-502-3p, hsa-miR-3180
